negative regulation of smoothened signaling pathway
Xenopus tropicalis, Gene Ontology annotations

Any process that stops, prevents, or reduces the frequency, rate or extent of smoothened signaling.

Identifier: GO:0045879
Synonyms: down regulation of smoothened signaling pathway; down-regulation of smoothened signaling pathway; downregulation of smoothened signaling pathway; negative regulation of hedgehog signaling pathway; negative regulation of hh signaling pathway; negative regulation of smoothened signalling pathway
Parent terms: is a regulation of smoothened signaling pathway; is a negative regulation of signal transduction
Regulates: negatively regulates smoothened signaling pathway
Child terms with annotated genes: negative regulation of smoothened signaling pathway involved in dorsal/ventral neural tube patterning (1)
Aspect: biological process
Evidence codes: IBA biological aspect of ancestor; IEA electronic annotation; ISS sequence or structural similarity

Genes annotated directly (5):
- ift122 (intraflagellar transport 122): acts upstream of or within, ISS
- mosmo (modulator of smoothened): involved in, IBA
- ptch1 (patched 1): involved in, IBA
- ptch2 (patched 2): involved in, IBA
- sufu (SUFU negative regulator of hedgehog signaling): acts upstream of or within, IEA | involved in, IBA

Further genes annotated to more specific terms (1):
gpr161
